Organism: Mus musculus
Source: Enrichr library ENCODE Histone Modifications 2015
Set type: genes marked by a histone modification in a cell type, from ChIP-seq
Resource: http://genome.ucsc.edu/ENCODE/downloads.html

Genes (1998):
0610030E20Rik, 0610039K10Rik, 0610040F04Rik, 1110006O24Rik, 1110032F04Rik, 1110038B12Rik, 1110038F14Rik, 1700001G11Rik, 1700065J18Rik, 1700096K18Rik, 1700101I11Rik, 1700120C14Rik, 1700121N20Rik, 1700125G02Rik, 1810009A15Rik, 1810010H24Rik, 1810021B22Rik, 1810044D09Rik, 2210016L21Rik, 2210408I21Rik, 2310010J17Rik, 2310015A10Rik, 2310061I04Rik, 2410002F23Rik, 2410006H16Rik,
2610008E11Rik, 2610035D17Rik, 2610306M01Rik, 2700049A03Rik, 2700069I18Rik, 2810001G20Rik, 2810013P06Rik, 2810025M15Rik, 2900060B14Rik, 3100003L05Rik, 3110001I22RIK, 3110040N11Rik, 4632428C04Rik, 4732416N19Rik, 4732491K20Rik, 4833418N02Rik, 4930404I05Rik, 4930429B21Rik, 4930455D15Rik, 4930522O17Rik, 4930555B11Rik, 4930592I03Rik, 4931440J10Rik, 4933405D12Rik, 4933417D19Rik,
4933430I17Rik, 4933433G15Rik, 5430403N17Rik, 5730405O15Rik, 5730412P04Rik, 5730455P16Rik, 5730522E02Rik, 9230116N13Rik, 9330117O12Rik, 9330133O14Rik, 9330151L19Rik, 9330175M20Rik, 9530036O11Rik, A230056P14Rik, A330023F24Rik, A730085K08Rik, A930005H10Rik, A930007I19Rik, A930009A15Rik, A930019D19Rik, AA388235, AA474331, AA543186, Aars1, Aars2,
Aarsd1, Abcb10, Abcd2, Abcd3, Abhd11, Abhd14a, Abhd16a, Abhd17b, Abhd17c, Abhd5, Abhd8, Aco1, Acot2, Acox1, Acss2, Actn4, Actr1a, Actr1b, Actr3b, Actr5, Actr6, Acyp2, Adam22, Adamts15, Adar,
Adat2, Adat3, Adck1, Adrm1, Adsl, Afg1l, Agfg1, Ago1, Agpat4, Agt, Ahcyl1, Ahdc1, AI316807, AI317395, AI504432, AI593442, Aifm1, Aimp1, Akap5, Akap6, Akap8l, Akirin2, Aldh16a1, Aldh2, Aldh3b1,
Aldh4a1, Aldh5a1, Aldh6a1, Aldh9a1, Alg1, Alg12, Alg14, Alg3, Alg9, Alkbh5, Amacr, Amer1, Ammecr1, Amn1, Amz2, Anapc4, Ankef1, Ankfy1, Ankib1, Ankrd11, Ankrd39, Ankrd55, Ap1g1, Ap1m1, Ap3m1,
Ap4e1, Ap4s1, Hap1, Aph1c, Apip, Apln, Apmap, Apold1, Appbp2, Arb2a, Arf2, Arfgef3, Arfip1, Arhgap35, Arhgap39, Arhgef10, Arhgef2, Arid3a, Arid4b, Arih1, Arl6, Arl6ip4, Armc6, Armc8, Armcx4,
Armh3, Arpc1a, Arpc4, Arx, Ascc1, Ascc3, Asphd1, Atf2, Atf6, Atf7, Atf7ip, Atg10, Atg12, Atg3, Atg4c, Atg5, Atg9a, Atic, Atp11c, Atp13a1, Atp13a2, Atp5f1a, Atp5mc2, Atp5mc3, Atp5mj,
Atp5mk, Atp5pd, Atp6v0c, Atp6v1e1, Atp7a, Atpsckmt, Atxn10, Atxn7l2, AU019823, AU040320, Avl9, AY074887, B230119M05Rik, B3galt5, B3glct, B3gnt2, B930059L03Rik, Babam2, Baz2b, Bbof1, Bbs1, Bbs12, Bbs2, Bbs4, BC003331,
BC005561, BC005624, BC005764, BC020402, BC026590, BC027231, BC028528, BC029722, BC037704, BC051226, BC053749, BC056474, BC100451, Bckdha, Bckdk, Bco2, Bend6, Blcap, Blzf1, Bmyc, Bnip3, Bnip3l, Bpgm, Brcc3, Brd7,
Brd8, Brf1, Brme1, Brpf1, Brpf3, Bscl2, Bsdc1, Btbd2, Btbd8, Btbd9, Btd, Bub3, Bvht, Bysl, Bzw2, C1d, C1qbp, C2cd5, C87436, Ca2, Cabcoco1, Cabyr, Cacna1e, Cacnb4, Cactin,
Cald1, Calhm5, Camk2a, Camk2g, Camk2n1, Camkv, Camsap2, Camsap3, Camta2, Capg, Capn1, Capn10, Capn2, Capns1, Carf, Caskin1, Casp1, Cbll1, Cbr3, Cbr4, Cbx1, Cbx5, Cbx8, Ccdc126, Ccdc138,
Ccdc159, Ccdc166, Ccdc191, Ccdc22, Ccdc28b, Ccdc51, Ccdc85b, Ccdc88a, Ccdc9, Ccdc92, Ccdc97, Ccnh, Ccnt1, Cct2, Cct8, Cdc5l, Cdca4, Cdh2, Cdk20, Cdk5rap1, Cdkal1, Cdkn1b, Cdnf, Cdyl2, Cebpzos,
Cemip2, Cend1, Cenpk, Cenpo, Cep120, Cep15, Cep162, Cep20, Cep41, Cep57l1, Cep83os, Cerk, Cetn3, Cfap276, Cfap36, Cfap74, Cfap96, Cggbp1, Chchd1, Chchd3, Chd1l, Chga, Chm, Chn1os3, Chn2,
Chordc1, Chrac1, Chtf8, Churc1, Cibar1, Cipc, Cisd2, Clasp1, Cldn34c1, Clec2d, Clhc1, Clip1, Clip3, Clk4, Clock, Cmpk2, Cnbd2, Cnep1r1, Cnih2, Cnnm2, Cnot11, Cnot6l, Cnpy3, Cnpy4, Cnst,
Cntrl, Coil, Commd1, Commd10, Commd2, Commd6, Copa, Copg2, Cops6, Cops7a, Coq7, Coq9, Cox10, Cox11, Cox15, Cox16, Cox17, Cox18, Cox6b1, Cpeb3, Cpsf2, Crat, Crim1, Crk, Crlf3,
Crppa, Crtc3, Crybb1, Cs, Cse1l, Csf1, Csnk1a1, Csnk1d, Cstf2, Cstpp1, Ctbp1, Ctbs, Ctc1, Ctcf, Ctdsp2, Ctr9, Ctsd, Cttn, Cuedc2, Cul2, Cul7, Cutc, Cwc22, Cwc25, Cwc27,
Cwf19l1, Cwf19l2, Cxxc1, Cyb5b, Cyb5d2, Cyp20a1, Cyp2t4, Cyp46a1, Cyp4x1, Cyp51, Cyth3, D16Ertd519e, D17H6S53E, Daglb, Dapk3, Dars2, Dbndd2, Dcaf11, Dcaf4, Dclk2, Dcps, Dctn1, Dctn2, Dctn4, Dctn6,
Dcun1d2, Ddit4, Ddx19a, Ddx23, Ddx25, Ddx28, Ddx6, Dedd, Def6, Def8, Degs1, Dele1, Dennd4a, Derl1, Det1, Dgka, Dglucy, Dhcr7, Dhfr, Dhodh, Dhx30, Dhx33, Dhx34, Dhx38, Dhx57,
Dhx9, Diaph2, Dis3l2, Dlat, Dlc1, Dlgap2, Dll1, Dmac2, Dmap1, Dnaaf10, Dnaja2, Dnajb14, Dnajb4, Dnajc10, Dnajc17, Dnttip2, Dolpp1, Dph3, Dph6, Dpm1, Dpp8, Dpp9, Dstn, Dus2, Dus4l,
Dusp11, Dusp22, Dusp5, Dvl2, Dym, Dync1i2, Dync1li2, Dyrk2, Dzip1l, E130006D01Rik, E130304I02Rik, E2f5, E2f6, Eaf2, Ebag9, Echdc1, Edc3, Edem3, Eed, Eef1akmt2, Eef1b2, Eef1d, Eeig1, Eftud2, Ehd1,
Ehhadh, Ehmt1, Eid2, Eif1ad, Eif2ak3, Eif2b1, Eif2d, Eif2s3y, Eif3k, Eif4enif1, Elapor2, Elf1, Elmo1, Elmod3, Elp1, Elp6, Emc1, Emc9, Emd, Eme1, Endod1, Enox2, Enpp5, Entrep3, Eny2,
Epb41l4aos, Epg5, Epha3, Epm2a, Erap1, Ercc6, Ergic2, Ern1, Etv1, Etv5, Exo1, Exoc2, Exoc6, Exoc8, Exosc10, Exosc3, Exosc7, Exosc8, Ezh1, F8a, Fads2, Faf1, Fahd1, Fam133b, Fam171b,
Fam174c, Fam219b, Fam227a, Fam228b, Fam229b, Fam3a, Fam3c, Fam53a, Fam98b, Fan1, Fancf, Fbf1, Fbll1, Fbxl12, Fbxl12os, Fbxl13, Fbxl15, Fbxl19, Fbxl3, Fbxl4, Fbxo16, Fbxo7, Fbxo8, Fbxw11, Fbxw2,
Fdxacb1, Fen1, Ferry3, Fhl4, Filip1, Fkbp2, Fkbp3, Fktn, Flad1, Flcn, Flot1, Fndc3a, Fndc9, Fntb, Focad, Fosb, Foxred1, Frat2, Frmd3, Frs2, Fsaf1, Fto, Ftx, Fut9, Fxn,
G3bp1, G530011O06Rik, G6pdx, Gabarap, Gabarapl1, Gabbr2, Gabpb1, Gabpb2, Gabrg3, Azin2, Gal3st3, Galc, Gar1, Gatc, Gbp2, Gclm, Gcn1, Gcnt2, Gdap2, Gdi1, Gemin4, Gga2, Gga3, Ggcx, Ggnbp2,
Ggps1, Gja6, Gjc3, Glb1, Glcci1, Glg1, Glod4, Glrx2, Glt8d1, Gm10033, Gm10432, Gm10549, Gm10785, Gm13293, Gm13629, Gm14379, Gm15417, Gm15612, Gm15706, Gm15772, Gm15941, Gm16675, Gm19522, Gm19710, Gm20257,
Gm38431, Gm4285, Gm5111, Gm5113, Gm5464, Gm5577, Gm6787, Gmds, Gmeb2, Gmps, Gnaz, Gnb4, Gng11, Gng2, Gnpat, Gnptab, Golga3, Golph3, Gosr1, Gosr2, Gpatch2, Gphr, Gpr108, Gpr27, Gps2,
Gpsm1, Grb14, Grik2, Gripap1, Grk3, Gsap, Gstcd, Gsto2, Gstp1, Gt(ROSA)26Sor, Gtf2a1, Gtf2a2, Gtf2b, Gtf3c1, Gtf3c2, Gtf3c6, Gsr, H1f3, H1f5, H2-K2, H2ac4, H2ax, H2az2, H2bc22, H2bc7,
H2bc8, H4c14, H6pd, Hacd2, Haghl, Harbi1, Haus2, Hccs, Hcfc1r1, Hcn4, Hcst, Hdac10, Hdac2, Hdac8, Hddc3, Hdgf, Hdhd2, Hdhd5, Hdlbp, Hdx, Hes3, Hexa, Hexd, Hfm1, Hic1,
Hilpda, Hint2, Hint3, Hip1, Hk1os, Hmbs, Hmg20a, Hmga1b, Hmgn1, Hnrnpab, Hnrnph2, Hnrnph3, Hnrnpk, Homez, Hps1, Hps5, Hs2st1, Hsbp1, Hsd17b10, Hsd17b8, Hsd3b7, Hspa12b, Hspa13, Hspa4l, Htatsf1,
Htt, Hus1, Hycc2, Iah1, Iba57, Ice2, Idh1, Idh2, Idh3a, Idh3g, Idi1, Ifitm7, Ift25, Ift57, Ift70a1, Ift70b, Igf1r, Imp3, Igfbp3, Igsf9b, Ikbkb, Ikzf5, Il15ra, Il17d, Il4i1b,
Immp1l, Impa1, Ing3, Ing4, Ing5, Ino80c, Inpp5b, Insyn1, Insyn2b, Ints13, Ints5, Ints9, Invs, Ipo7, Iqch, Irak4, Irf2bp1, Isoc2b, Itfg1, Itfg2, Itsn2, Ivd, Iws1, Jakmip1, Jdp2,
Jmjd1c, Jrk, Kalrn, Kansl2, Kat14, Kat2b, Kat5, Kat6a, Kbtbd12, Kbtbd7, Kbtbd8, Kcng4, Kcnh5, Kcnj12, Kcnj6, Kcnk12, Kcnq5, Kdm1a, Kdm5c, Kdm5d, Khdrbs1, Khsrp, Kidins220, Kif20a, Mpp1,
Kif5b, Kifbp, Kirrel2, Klf13, Klhdc7a, Klhl4, Klhl8, Kmt2c, Kpna3, Kpna4, Kpnb1, Kptn, Krcc1, Krt9, Ksr2, Lamc1, Lamp5, Lamtor5, Laptm4b, Larp6, Lca5, Lcmt2, Lemd2, Leng1, Leng8,
Letm2, Lgalsl, Lig3, Lims2, Lman2l, Lmbrd2, Lmtk2, Lpcat1, Lrch1, Lrig2, Lrpap1, Lrpprc, Lrr1, Lrrc23, Lrrc27, Lrrc41, Lrrc49, Lrrc57, Lrrc8a, Lrrtm2, Lrrtm3, Lsamp, Lsg1, Lsm12, Lsm14b,
Lsm2, Lsm7, LTO1, Ly6h, Ly96, Lynx1, Lyplal1, Lyrm2, Lyst, Mad2l1bp, Mad2l2, Madd, Mageb3, Magi2, Maip1, Maml1, Man2c1, Map1s, Map3k2, Map3k7, Map4k2, Map7d1, Mapk1ip1, Mapk1ip1l, Mapk8,
Mapkapk5, Mapre2, Marchf7, Marchf8, Mas1, Masp1, Matcap2, Mblac1, Mboat7, Mbtps1, Mcat, Mcmbp, Mcrs1, Mdh2, Mdm4, Me3, Meaf6, Meak7, Med1, Med11, Med16, Med17, Medag, Megf8, Mepce,
Mertk, Mesd, Mettl14, Mettl18, Mettl4, Mettl9, Mfn2, Mfsd6, Mgst3, Mib1, Mier1, Mif4gd, Minpp1, Mir100hg, Mir128-2, Mir150, Mir181b-1, Mir1893, Mir1901, Mir1932, Mir208b, Mir212, Mir2861, Mir29c, Mir320,
Mir3960, Mir5100, Mir5114, Mir5122, Mir5132, Mir5133, Mir707, Mir760, Mir762, Mir99ahg, Mitd1, Mkks, Mlh3, Mllt11, Mlst8, Mlxip, Mmadhc, Mmp16, Mob1a, Mocs3, Mon1b, Morc2a, Mospd3, Mpg, Mpp3,
Mpp4, Mpped2, Mpv17, Mpv17l2, Mpzl1, Mpzl3, Mre11a, Mrpl11, Mrpl12, Mrpl2, Mrpl27, Mrpl32, Mrpl33, Mrpl42, Mrpl48, Mrpl54, Mrpl57, Mrpl58, Mrpl9, Mrps17, Mrps30, Mrps5, Mrps7, Mrrf, Mrtfb,
Msh6, Msrb2, Mtbp, Mtcp1, Mterf2, Mtfp1, Mthfd2l, Mtif3, Mtln, Mtmr1, Mtmr9, Mtnap1, Mtpap, Mtrf1, Mtx2, Mul1, Mvb12b, Myo1e, Myo9a, Naa38, Naca, Nacad, Nagk, Nalcn, Nap1l3,
Napg, Nars1, Nbas, Nbea, Nbn, Ncapd3, Ncbp1, Nck1, Nckap1, Ncoa5, Ndc1, Ndfip1, Ndor1, Drg1, Ndst2, Ndufa8, Ndufab1, Ndufaf1, Ndufaf3, Ndufb10, Ndufb2, Ndufb3, Ndufb7, Ndufb8, Ndufc1,
Ndufs1, Ndufs2, Ndufs7, Ndufs8, Necap2, Nedd8, Nek4, Nek7, Nemp2, Nenf, Nfkbid, Ngly1, Ngrn, Nhej1, Nin, Nipa2, Nipal2, Nipsnap3b, Nisch, Nkiras2, Nlgn1, Nme6, Nmnat1, Nmnat2, Nmnat3,
Nmt1, Noazfp, Nol7, Nop53, Npc1, Nprl3, Npy1r, Nr1h2, Nrdc, Nrde2, Nrg2, Nrip1, Nsun2, Nsun6, Nt5c, Nt5c3b, Nt5dc1, Nt5e, Nt5m, Nudcd1, Nudcd2, Nudcd3, Nudt16, Nudt4, Nudt5,
Nudt8, Nudt9, Nup205, Nup210, Nup214, Nup62, Nup85, Nup98, Nupr1, Nvl, Nxf7, Nxph1, Oat, Obi1, Ocel1, Ocrl, Odad4, Odf2l, Oga, Ogdh, Ogfod3, Olfml1, Opa3, Optc, Orc5,
Orc6, Ormdl3, Osbp, Osbpl9, Osgep, Oxa1l, Oxld1, Oxsr1, Pabpc5, Pafah1b3, Pagr1a, Paics, Paip1, Pak1ip1, Pak2, Pak3, Pak6, Pam16, Pank4, Paqr4, Parp11, Parp2, Parva, Patj, Pbx4,
Pcca, Pccb, Pcdhac2, Pcdhga4, Pcdhga7, Pcdhga9, Pced1b, Pcgf1, Pcgf6, Pcid2, Pcmt1, Pcsk1, Pcsk7, Pcyt2, Pdap1, Pde12, Pde1b, Pde4dip, Pdha1, Pdlim7, Pdp1, Pdss1, Pdxk-ps, Peg13, Peli1,
Pelp1, Pes1, Pet117, Pex11b, Pex11g, Pex26, Pex3, Pex7, Pfdn2, Pgap3, Pgap6, Pgbd5, Pgghg, Phactr4, Phc1, Phc3, Phf1, Phf7, Phka2, Phlpp1, Phospho2, Phpt1, Phtf1, Pi4k2a, Pi4kb,
Pick1, Pigo, Pigp, Pih1d1, Pih1d2, Pim3, Pip4p1, Pkia, Pla2g4e, Plcg1, Pld3, Plekhm3, Plin2, Plpbp, Plpp4, Plpp7, Plscr3, Pms1, Pnma1, Pnma8a, Pnpla8, Poc1a, Pofut4, Poldip3, Pole4,
Polr2i, Polr3b, Polr3f, Polr3gl, Pomk, Pomt2, Pop5, Pop7, Pou2f1, Ppard, Ppargc1a, Ppat, Ppdpf, Ppil1, Ppme1, Ppp1ca, Ppp1r12a, Ppp1r14c, Ppp1r37, Ppp1r3f, Ppp2r1a, Ppp2r2a, Ppp2r3a, Ppp2r3c, Ppp2r5e,
Ppp3ca, Ppp4c, Ppp4r4, Ppp6r3, Praf2, Prag1, Prcc, Prkar1a, Prkcsh, Prkdc, Prkn, Prkx, Prpf18, Prpf38b, Prpf39, Prr12, Prr14, Prr14l, Prrt3, Prrt4, Prtg, Prxl2b, Psma4, Psmb1, Psmb4,
Psmc5, Psmc6, Psmd1, Psmd12, Psmd6, Psmg1, Psmg2, Psmg4, Pspc1, Ptar1, Ptcd3, Ptch2, Ptchd1, Ptges3l, Ptgs2os, Ptpn21, Ptpn3, Ptpra, Lars1, Ptprm, Ptprz1, Ptrh2, Pts, Pxdn, Pxmp4,
Pxylp1, Pygb, Pyroxd1, Qrich1, R3hcc1l, Rab10os, Rab11fip2, Rab18, Rab1b, Rab26os, Rab27b, Rab29, Rab2a, Rab34, Rab3gap2, Rab4b, Rab5b, Rab6b, Rab9b, Rabep1, Rabep2, Rabif, Rabl2, Rabl3, Rad23b,
Rad9b, Ralgapb, Ralgps1, Raly, Ran, Ranbp6, Rap2c, Rasgrf1, Rasgrp2, Raver1, Rb1cc1, Rbak, Rbbp9, Rbm12b1, Rbm15b, Rbm27, Rbm3os, Rbm4, Rbm48, Rbm5, Rbm8a, Rbsn, Rbx1, Rcbtb1, Rccd1,
Rce1, Rchy1, Rdh13, Rdh5, Reep2, Retreg2, Rev1, Rexo1, Rexo4, Rfng, Rgs2, Rilpl2, Ring1, Rint1, Riok3, Ripply2, Rit2, Rmdn3, Rmi1, Rmnd5b, Rnaseh2b, Rnf111, Rnf141, Rnf168, Rnf182,
Rnf216, Rnf217, Rnh1, Rnls, Rora, Rp9, Rpa3, Rpain, Rpf1, Rpl11, Rpl13a, Rpl14, Rpl26, Rpl28, Rpl35a, Rpl36, Rpn2, Rpp14, Rpp21, Rpp25l, Rps10, Rps14, Rps20, Rps23, Rps27,
Rps27a, Rps27rt, Rps4l, Rps6ka5, Rps9, Rpusd1, Rrbp1, Rrp1b, Rsad1, Rsl1d1, Rsu1, Rtl6, Rttn, Rufy1, Rufy2, Runx2, Ruvbl2, Rwdd2b, Rxrb, Rxrg, Rxylt1, S100a1, Saal1, Sanbr, Sap30,
Sars2, Sash1, Sbk1, Sbno1, Scaf11, Scaf8, Scamp4, Scamp5, Scarna2, Scfd1, Scg5, Sdf2, Sdf4, Sdhaf4, Sdhc, Sdr39u1, Sec11a, Sec13, Sec14l2, Sec24b, Sec24c, Sec61g, Selenop, Selenos, Selenow,
Sem1, Sema6d, Senp1, Senp5, Senp8, Sephs2, Septin10, Septin4, Septin6, Serac1, Setd2, Setmar, Aig1, Wbp4, Sf3b6, Sfpq, Sfswap, Sfxn2, Sfxn4, Sfxn5, Sgk1, Sgms1os1, Sh2b3, Sh3bgr, Sh3bgrl2,
Sh3tc2, Shc2, Shcbp1l, Shh, Shkbp1, Shld2, Siah2, Sigmar1, Sike1, Sin3b, Sipa1l1, Sirpa, Sirt4, Skp1, Slc15a4, Slc16a6, Slc18b1, Slc1a1, Slc1a6, Slc25a12, Slc25a14, Slc25a17, Slc25a18, Slc25a27, Slc25a3,
Slc25a32, Slc25a44, Slc25a46, Slc25a53, Slc26a2, Slc2a6, Slc35g2, Slc36a1, Sat2, Slc38a9, Slc39a6, Slc41a1, Slc41a2, Slc46a3, Slc4a1ap, Slc75a1, Slc7a6, Slc7a8, Slc9a1, Slc9d1, Slx4ip, Smad7, Smap2, Smarcad1, Smc2os,
Smcr8, Smdt1, Smg6, Smg7, Smim13, Smim8, Smpd2, Sms, Smyd2, Snap91, Snapc2, Snapc5, Snapin, Snhg12, Snhg17, Snord104, Snord49b, Snord55, Snrnp200, Snrnp35, Snrnp48, Snrnp70, Snrpd1, Snx15, Snx17,
Snx24, Snx27, Snx3, Acat2, Socs4, Sowaha, Sp3os, Spaca6, Spart, Spast, Spata17, Spata2, Spata6l, Spata7, Spats1, Spcs3, Specc1l, Sphk2, Spin1, Spin4, Sppl2a, Sprn, Sptssa, Srebf1, Srebf2,
Srf, Srpk3, Srsf3, Srxn1, Ss18, Ss18l2, Ssbp1, Ssh1, Ssh2, Ssr3, Sstr3, St6gal2, St6galnac3, St7, Stam, Stamos, Stard13, Stat2, Stat5b, Steap2, Stim1, Stk11ip, Stk35os1, Stk38, Stpg2,
Strn, Stub1, Stx1b, Stx5a, Stxbp5, Sub1, Suclg1, Suds3, Sugp1, Sugp2, Sult1a1, Sult4a1, Sumo3, Supt16, Supt6, Supt7l, Surf1, Surf2, Susd6, Suz12, Syf2, Syncrip, Syne3, Synj1, Sys1,
T2, Tab1, Tacc3, Taco1, Taf15, Taf2, Taf5, Taf5l, Taf8, Taf9, Tapt1, Tatdn1, Tbc1d13, Tbcb, Tbce, Tbl1x, Tbl3, Tcaim, Tceal5, Tceal6, Tceanc2, Tcf25, Tcp11l1, Tcp11l2, Tefm,
Telo2, Tenm4, Tent4a, Tent4b, Tex2, Tex22, Tfb1m, Tfpt, Tgfbrap1, Tgoln1, Thap6, Thap7, Thnsl2, Thoc2, Thoc6, Thtpa, Thumpd2, Tial1, Timm17a, Timm22, Timm9, Timp4, Tjp1, Tlcd1, Tlcd5,
Tlk1, Tmbim1, Tmbim4, Tmc7, Tmed4, Tmem106c, Tmem116, Tmem121b, Tmem127, Tmem128, Tmem130, Tmem132a, Tmem14a, Tmem14c, Tmem150a, Tmem177, Tmem178, Tmem18, Tmem185b, Tmem192, Tmem203, Tmem205, Tmem214, Tmem218, Tmem258,
Tmem260, Tmem41b, Tmem50a, Tmem59, Tmem62, Tmem63c, Tmem64, Tmem68, Tmem70, Tmem91, Tmt1a, Tmub1, Tmub2, Tnfrsf1a, Tnpo2, Tnrc6a, Tnrc6b, Tnrc6c, Toe1, Tom1, Tomm6, Top2b, Top3a, Topors, Tor1aip1,
Tor1b, Tpcn1, Tpd52l2, Tpm4, Tpr, Trappc11, Trappc4, Trappc6b, Trdmt1, Tril, Trim23, Trim24, Trim27, Trim28, Trim41, Trio, Trip11, Trip4, Triqk, Trmo, Trmt10a, Trmt1l, Trp53bp1, Trp53inp2, Trps1,
Trub1, Tsc1, Tsen34, Tshz2, Tspan14, Tspan31, Tspyl2, Tstd2, Ttc17, Ttc23, Ttc32, Ttc33, Ttc34, Ttc8, Ttf1, Ttll7, Ttpal, Tuba1a, Tuba1b, Tubb2a, Tut4, Txlna, Txn2, Txndc16, Txndc9,
Txnrd2, Tyw5, Tzmp1, Uba2, Uba6, Ubap1, Ubap2, Ubap2l, Ube2a, Ube2d-ps, Ube2d3, Ube2f, Ube2l3, Ube3b, Ube3c, Ube3d, Ubfd1, Ubl3, Ubqln2, Ubxn6, Ubxn8, Uchl3, Uckl1, Ufd1, Ufm1,
Ufsp1, Ulk3, Umps, Unc80, Unk, Unkl, Uqcc1, Urgcp, Uros, Usp1, Usp10, Usp13, Usp15, Usp27x, Usp28, Usp3, Usp38, Usp5, Utp4, Vars1, Vat1, Vcf2, Vcpip1, Vezt, Vma22,
Vopp1, Vps11, Vps25, Vps35l, Vps36, Vps37c, Vps51, Vps52, Vps54, Vrk3, Wac, Wasf2, Wbp1, Wdr1, Wdr11, Wdr12, Wdr17, Wdr4, Wdr41, Wdr44, Wdr83, Wdr91, Whamm, Wnk1, Wrap73,
Wscd1, Xkr4, Xpa, Xpo1, Ybx3, Yeats4, Yipf4, Yju2, Ythdc1, Ythdc2, Ywhab, Ywhaq, Zbed3, Zbed5-ps, Zbtb14, Zbtb17, Zbtb21, Zbtb3, Zbtb33, Zbtb45, Zbtb49, Zbtb8a, Zc3h10, Zc3h8, Zc3hc1,
Zcchc2, Zcchc3, Zdhhc1, Zdhhc21, Zdhhc7, Zfat, Zfp108, Zfp113, Zfp114, Zfp12, Zfp128, Zfp13, Zfp133-ps, Zfp14, Zfp142, Zfp169, Zfp184, Zfp229, Zfp24, Zfp248, Zfp280b, Zfp317, Zfp322a, Zfp334, Zfp335,
Zfp383, Zfp385b, Zfp389, Zfp397, Zfp40, Zfp408, Zfp410, Zfp414, Zfp426, Zfp446, Zfp473, Zfp51, Zfp518a, Zfp52, Zfp526, Zfp563, Zfp568, Zfp60, Zfp605, Zfp607a, Zfp607b, Zfp61, Zfp619, Zfp62, Zfp64,
Zfp658, Zfp668, Zfp763, Zfp764l1, Zfp770, Zfp784, Zfp787, Zfp799, Zfp809, Zfp81, Zfp850, Zfp865, Zfp866, Zfp868, Zfp873, Zfp874b, Zfp882, Zfp930, Zfp933, Zfp938, Zfp940, Zfp952, Zfp953, Zfp961, Zfp963,
Zfp974, Zfx, Zfyve16, Zfyve19, Zfyve28, Zhx1, Zic3, Zik1, Zkscan1, Zkscan14, Zkscan16, Zkscan17, Zkscan6, Zmym4, Znrf2, Zpbp2, Zranb2, Sp2, Zscan26, Zswim3, Zswim5, Zswim9, Zwilch

Gene list: H3K27ac olfactory bulb mm9
